# Vasogenic Brain Edema

Organism: Homo sapiens
Source: DisGeNET, curated associations
Class: Pathologic Function

Associated genes (8):
- MMP9 (matrix metallopeptidase 9): score 0.30; CTD; 1 papers
- MYLK (myosin light chain kinase): score 0.30; CTD; 1 papers
- NOS2 (nitric oxide synthase 2): score 0.30; CTD; 1 papers
- PLAU (plasminogen activator, urokinase): score 0.30; CTD; 1 papers
- S100B (S100 calcium binding protein B): score 0.30; CTD; 1 papers
- TNF (tumor necrosis factor): score 0.30; CTD; 1 papers
- NTN1 (netrin 1): score 0.30; CTD; 1 papers
- MYL9 (myosin light chain 9): score 0.30; CTD; 1 papers

UMLS: C0750969
